Organism: Homo sapiens
Source: Harmonizome dataset HuGE Navigator Gene-Phenotype Associations
Set type: phenotype
Association: gene-phenotype associations by automated GWAS curation
Measurement: genetic association by text-mining

Genes (24):
ERCC3, PDPK1, XPC, ERCC2, AKT3, NRAS, AKT2, EGFR, MSH3, XPA, VEGFA, MLH1, CYP2D6, ERCC8, KRAS, ERCC1, HRAS, PTEN, ERCC4, BRAF, AKT1, ERCC5, PIK3CA, RET

Gene set: Adenocarcinoma, Papillary
